Malaria
Homo sapiens, DisGeNET, curated associations

UMLS: C0024530
Class: Disease or Syndrome

Associated genes (20):
- ICAM1 (intercellular adhesion molecule 1): score 0.60; CTD; 0 papers
- FCGR2B (Fc gamma receptor IIb): score 0.53; CTD; 0 papers
- HBB (hemoglobin subunit beta): score 0.50; CTD; 0 papers
- CD36 (CD36 molecule (CD36 blood group)): score 0.40; CTD; 0 papers
- CR1 (complement C3b/C4b receptor 1 (Knops blood group)): score 0.40; CTD; 0 papers
- CRP (C-reactive protein): score 0.40; CTD; 1 papers
- FCGR2A (Fc gamma receptor IIa): score 0.40; CTD; 0 papers
- G6PD (glucose-6-phosphate dehydrogenase): score 0.40; CTD; 0 papers
- NOS2 (nitric oxide synthase 2): score 0.40; CTD; 0 papers
- TNF (tumor necrosis factor): score 0.40; CTD; 0 papers
- HP (haptoglobin): score 0.38; CTD; 2 papers
- ACKR1 (atypical chemokine receptor 1 (Duffy blood group)): score 0.37; CTD; 0 papers
- GYPA (glycophorin A (MNS blood group)): score 0.37; CTD; 0 papers
- SLC4A1 (solute carrier family 4 member 1 (Diego blood group)): score 0.35; CTD; 0 papers
- GYPB (glycophorin B (MNS blood group)): score 0.33; CTD; 0 papers
- TIRAP (TIR domain containing adaptor protein): score 0.33; CTD; 1 papers
- NCR3 (natural cytotoxicity triggering receptor 3): score 0.33; CTD; 0 papers
- GYPC (glycophorin C (Gerbich blood group)): score 0.32; CTD; 0 papers
- CISH (cytokine inducible SH2 containing protein): score 0.30; CTD; 0 papers
- LTBR (lymphotoxin beta receptor): score 0.30; CTD; 1 papers
